Organism: Canis lupus familiaris
Source: Gene Ontology annotations
Aspect: biological process
Evidence codes: IEA electronic annotation

Genes annotated directly: involved in, IEA (4):
ARNT, GNL3, RWDD3, UBA2

GO term: positive regulation of protein sumoylation
Any process that activates or increases the frequency, rate or extent of the addition of SUMO groups to a protein.
Identifier: GO:0033235
Synonyms: positive regulation of sumoylation
Parent terms: is a regulation of protein sumoylation; is a positive regulation of protein modification by small protein conjugation or removal
Regulates: positively regulates protein sumoylation
